Organism: Homo sapiens
Source: DisGeNET, all sources
Class: Finding

Score 0.3 or more (53):
- CNR1 (cannabinoid receptor 1)
- TAC1 (tachykinin precursor 1)
- AGT (angiotensinogen)
- ALB (albumin)
- ACE (angiotensin I converting enzyme)
- REN (renin)
- SCNN1G (sodium channel epithelial 1 subunit gamma)
- AVP (arginine vasopressin)
- EDN1 (endothelin 1)
- ADORA1 (adenosine A1 receptor)
- ADORA2A (adenosine A2a receptor)
- ADRA1B (adrenoceptor alpha 1B)
- ADRA2A (adrenoceptor alpha 2A)
- BDKRB2 (bradykinin receptor B2)
- CAT (catalase)
- CRH (corticotropin releasing hormone)
- CTF1 (cardiotrophin 1)
- DRD1 (dopamine receptor D1)
- DRD2 (dopamine receptor D2)
- EDN2 (endothelin 2)
- EDN3 (endothelin 3)
- FGF1 (fibroblast growth factor 1)
- GCG (glucagon)
- GRIA1 (glutamate ionotropic receptor AMPA type subunit 1)
- GRIN2B (glutamate ionotropic receptor NMDA type subunit 2B)
- HRH1 (histamine receptor H1)
- HTR1B (5-hydroxytryptamine receptor 1B)
- HTR1D (5-hydroxytryptamine receptor 1D)
- IFNG (interferon gamma)
- IL1A (interleukin 1 alpha)
- IL1B (interleukin 1 beta)
- IL2 (interleukin 2)
- IL6 (interleukin 6)
- INS (insulin)
- KNG1 (kininogen 1)
- LTF (lactotransferrin)
- MAOA (monoamine oxidase A)
- MAOB (monoamine oxidase B)
- NPPA (natriuretic peptide A)
- NPPB (natriuretic peptide B)
- OXT (oxytocin/neurophysin I prepropeptide)
- PDYN (prodynorphin)
- PLAT (plasminogen activator, tissue type)
- PLAU (plasminogen activator, urokinase)
- PNOC (prepronociceptin)
- POMC (proopiomelanocortin)
- PRL (prolactin)
- SLC9A3 (solute carrier family 9 member A3)
- SOD1 (superoxide dismutase 1)
- TNF (tumor necrosis factor)
- UCN (urocortin)
- VIP (vasoactive intestinal peptide)
- NISCH (nischarin)

Score 0.1 to 0.3 (69):
- ADK (adenosine kinase)
- ADRA1A (adrenoceptor alpha 1A)
- CRHR2 (corticotropin releasing hormone receptor 2)
- GSTM1 (glutathione S-transferase mu 1)
- PLCD1 (phospholipase C delta 1)
- POR (cytochrome p450 oxidoreductase)
- PTAFR (platelet activating factor receptor)
- PTGER4 (prostaglandin E receptor 4)
- S100B (S100 calcium binding protein B)
- SULT1A1 (sulfotransferase family 1A member 1)
- TACR1 (tachykinin receptor 1)
- TACR3 (tachykinin receptor 3)
- XDH (xanthine dehydrogenase)
- ACAT1 (acetyl-CoA acetyltransferase 1)
- AGTR1 (angiotensin II receptor type 1)
- ATRX (ATRX chromatin remodeler)
- SERPING1 (serpin family G member 1)
- SLC25A20 (solute carrier family 25 member 20)
- CASR (calcium sensing receptor)
- SERPINA6 (serpin family A member 6)
- CLCNKB (chloride voltage-gated channel Kb)
- COL1A1 (collagen type I alpha 1 chain)
- COL5A1 (collagen type V alpha 1 chain)
- COL5A2 (collagen type V alpha 2 chain)
- CYP11A1 (cytochrome P450 family 11 subfamily A member 1)
- CYP11B2 (cytochrome P450 family 11 subfamily B member 2)
- DAXX (death domain associated protein)
- DCTN1 (dynactin subunit 1)
- DDC (dopa decarboxylase)
- DHPS (deoxyhypusine synthase)
- FMR1 (fragile X messenger ribonucleoprotein 1)
- FTL (ferritin light chain)
- GLI2 (GLI family zinc finger 2)
- GNA11 (G protein subunit alpha 11)
- CFH (complement factor H)
- HMGCL (3-hydroxy-3-methylglutaryl-CoA lyase)
- HSD3B2 (hydroxy-delta-5-steroid dehydrogenase, 3 beta- and steroid delta-isomerase 2)
- CFI (complement factor I)
- LMNB1 (lamin B1)
- MC2R (melanocortin 2 receptor)
- CD46 (CD46 molecule)
- MEN1 (menin 1)
- NR3C2 (nuclear receptor subfamily 3 group C member 2)
- MUC1 (mucin 1, cell surface associated)
- NFKB2 (nuclear factor kappa B subunit 2)
- OTX2 (orthodenticle homeobox 2)
- POU1F1 (POU class 1 homeobox 1)
- PROP1 (PROP paired-like homeobox 1)
- RYR1 (ryanodine receptor 1)
- SAA1 (serum amyloid A1)
- SCNN1A (sodium channel epithelial 1 subunit alpha)
- SCNN1B (sodium channel epithelial 1 subunit beta)
- SLC12A3 (solute carrier family 12 member 3)
- SOX3 (SRY-box transcription factor 3)
- STAR (steroidogenic acute regulatory protein)
- VHL (von Hippel-Lindau tumor suppressor)
- HESX1 (HESX homeobox 1)
- KYNU (kynureninase)
- AIP (AHR interacting HSP90 co-chaperone)
- TBX19 (T-box transcription factor 19)
- TXNRD2 (thioredoxin reductase 2)
- NNT (nicotinamide nucleotide transhydrogenase)
- PRKAG2 (protein kinase AMP-activated non-catalytic subunit gamma 2)
- MRAP (melanocortin 2 receptor accessory protein)
- FIGNL1 (fidgetin like 1)
- CDH23 (cadherin related 23)
- IRF2BPL (interferon regulatory factor 2 binding protein like)
- LHX4 (LIM homeobox 4)
- HELLPAR (HELLP associated long non-coding RNA)

Score below 0.1, mostly text-mined (3):
ADM RGS2 GHRL

Disease: Hypotension
UMLS: C0020649
